# Crohn's disease

Organism: Homo sapiens
Source: Harmonizome dataset GWAS Catalog SNP-Phenotype Associations
Set type: phenotype
Association: gene-phenotype associations by manual GWAS curation
Measurement: genetic association by data aggregation from genome-wide association and other genetic association studies

An intestinal disease that involves inflammation located_in intestine. (Human Disease Ontology, DOID_8778)

Genes (71):
NOD2, ATG16L1, IL23R, CARD9, ZMIZ1, SBNO2, LACC1, MUC19, CARINH, SMAD3, GPR65, MST1, KSR1, SP140, IFNGR2, UBE2L3, TNFSF15, FUT2, STAT3, PHTF1, ZGPAT, PTPN2, GATD3, THADA, LOC285626,
SCAMP3, CEP43, TYK2, BANK1, IL18RAP, ANKRD55, RNASET2, MROH3P, TMEM258, CLN3, GCKR, ERAP2, PPP5C, RSPO3, LOC102723878, CDKAL1, DNMT3A, CCNY, ITLN1, IL2RA, PLCL1, JAZF1, BACH2, PUS10, CPEB4,
SLC22A23, TMEM17, PER3, ZNF365, ELF1, DENND1B, MLN, SLAIN2, LINC00492, SBSPON, CAVIN1, SKAP2, BSN, PSMB10, INAVA, FCHSD2, CD244, PSORS1C3, NELL1, JAK2, RUNX3

Link: https://www.ebi.ac.uk/gwas/search?query=Crohn's disease
